ripoptosome
Sus scrofa, Gene Ontology annotations

A protein complex whose core components are the receptor-interacting serine/threonine-protein kinases RIPK1 and RIPK3 (also called RIP1 and RIP3). Formation of the ripoptosome can induce an extrinsic apoptotic signaling pathway or a necroptotic signaling pathway. The composition of this protein complex may depend on several factors including nature of the signal, cell type and more.

Identifier: GO:0097342
Parent terms: is a catalytic complex; part of cytosol
Aspect: cellular component
Evidence codes: IEA electronic annotation

Genes annotated directly (3):
- RIPK1 (receptor interacting serine/threonine kinase 1): part of, IEA
- CASP10 (caspase 10): part of, IEA
- CFLAR (CASP8 and FADD like apoptosis regulator): part of, IEA
